Phenotype: bouton
Species: Drosophila melanogaster
Database: FlyBase phenotype annotations (phenotypic class, or the anatomical structure affected)
Description: A swelling specialized for the release of neurotransmitter that most commonly occurs along, or at the end of an axon.
Identifier: FBbt:00005116
Synonyms: synaptic bouton; terminal bouton
Parent terms: is a cell component; part of synapse
Child terms with annotated genes: t-bar (15); NMJ bouton (194)

Genes whose perturbation gives this phenotype (69):
- Adf1 (Adh transcription factor 1): Adf1<nal> PMID:10939338; Adf1<hs.PD> (ectopic) PMID:10939338
- aPKC (atypical protein kinase C): aPKC<Exc55> PMID:15157419; aPKC<EX48> PMID:15157419
- Appl (beta amyloid protein precursor-like): Appl<d> PMID:10479682
- aru (arouser): aru<8.128> (increased number) PMID:21658589
- baz (bazooka): baz<4> PMID:15157419
- cac (cacophony): cac<NT27> (larval stage) PMID:12896973
- Cam (Calmodulin): Cam<3c1> PMID:9725845; Cam<n339> PMID:9725845
- Cdc42 (Cell division cycle 42): Cdc42<2> PMID:20554864
- Cyfip (Cytoplasmic FMR1 interacting protein): Cyfip<85.1> PMID:12818175
- Dab (Disabled): Dab<EC1> PMID:21606364
- Dad (Daughters against dpp): Dad<271-68> (increased number) PMID:12408844
- Dap160 (Dynamin associated protein 160): Dap160<Q24> (increased number) PMID:15260957
- dbo (diablo): dbo<henji-1> (third instar larval stage) PMID:27736876
- dlg1 (discs large 1): dlg1<6> PMID:7946331; dlg1<7> PMID:9354326; dlg1<12> PMID:7946331; 1 more
- dor (deep orange): dor<4> PMID:11018772
- egl (egalitarian): egl<unspecified>
- EndoA (Endophilin A): EndoA<EP927> PMID:11955450; EndoA<unspecified> (increased number) PMID:16546084
- Fak (Focal adhesion kinase): Fak<CG1> PMID:21515581
- Fas2 (Fasciclin 2): Fas2<e76> PMID:9354326; Fas2<e76> PMID:10976048; Fas2<e86> PMID:12091308; 1 more
- Fmr1 (Fragile X messenger ribonucleoprotein 1): Fmr1<Δ50M> PMID:20442204; Fmr1<Δ50M> PMID:19738924; Fmr1<Δ50M> (somatic clone) PMID:15498496
- Frq1 (Frequenin 1): Frq1<hs.PP> (heat sensitive) PMID:9749705
- Frq2 (Frequenin 2): Frq2<V7> PMID:9749705
- futsch (futsch): futsch<N94> PMID:15269269; futsch<N94> PMID:11733059; futsch<K68> PMID:15157419; 3 more
- Gad1 (Glutamic acid decarboxylase 1): Gad1<L352F> PMID:10939332; Gad1<G373S> PMID:10939332
- Galphas (G protein alpha subunit s): Gαs<B19> PMID:15063169
- GluRIIA (Glutamate receptor IIA): GluRIIA<SP16> PMID:9427247; GluRIIA<AD9> PMID:9427247
- hiw (highwire): hiw<ND8> PMID:16815332; hiw<ΔN> PMID:22954894; hiw<EMS> (increased number) PMID:15046722
- hook (hook): hook<11> (increased number) PMID:11018772
- Idh3a (Isocitrate dehydrogenase 3a): Idh3a<1> (larval stage) PMID:29281828
- LanA (Laminin A): LanA<9-32> PMID:9527881
- Lar (Leukocyte-antigen-related-like): Lar<5.5> PMID:11931739; Lar<bypass> PMID:11931739
- Lrrk (Leucine-rich repeat kinase): Lrrk<e03680> (third instar larval stage) PMID:27432119
- Med (Medea): Med<C246> PMID:15046722; Med<K465> PMID:15046722; Med<G112> PMID:15046722
- mGluR (metabotropic Glutamate Receptor): mGluR<112b> PMID:21515581
- Mical (Molecule interacting with CasL): Mical<I666> PMID:17350233
- Miro (Mitochondrial Rho): Miro<B682> (larval stage) PMID:16055062
- mys (myospheroid): mys<b9> PMID:10572057; mys<ts1> PMID:10572057; mys<hs.PB> (conditional ts) PMID:10572057; 3 more
- Nlg1 (Neuroligin 1): Nlg1<Δ46> PMID:22954894
- Nlg2 (Neuroligin 2): Nlg2<GD962> (embryonic stage) PMID:21228178; Nlg2<GD962> (larval stage) PMID:21228178; Nlg2<KO70> PMID:21228178
- nonC (no-on-and-no-off transient C): nonC<1> PMID:20826458; nonC<MC45> PMID:20826458
- Nrx-1 (Neurexin 1): Nrx-1<Δ83> (late third instar larval stage) PMID:19379781
- nwk (nervous wreck): nwk<1> (increased number) PMID:14980202; nwk<2> (increased number) PMID:14980202; nwk<2> PMID:14980202
- Orc3 (Origin recognition complex subunit 3): Orc3<lE344> PMID:10402193; Orc3<lE49> PMID:10402193
- pAbp (poly(A) binding protein): pAbp<k10109> (increased number) PMID:12417665; pAbp<k10109> PMID:10890448
- Pak (p21-activated kinase): Pak<unspecified> PMID:15295021
- par-6 (par-6): par-6<Δ226> PMID:15157419
- Pink1 (PTEN-induced putative kinase 1): Pink1<B9> PMID:24009736
- poe (purity of essence): poe<01659>
- por (porcupine): por<G18> PMID:12419243
- rl (rolled): rl<Sem> (increased number) PMID:11923414
- sax (saxophone): sax<unspecified> PMID:15046722
- scb (scab): scb<Vol-3> (increased number) PMID:10995831; scb<Vol-4> (increased number) PMID:10995831
- Sec5 (Secretory 5): Sec5<E10> PMID:12575951
- sgg (shaggy): sgg<10> (larval stage, increased number) PMID:16949836; sgg<10> PMID:15269269
- shi (shibire): shi<1> (heat sensitive) PMID:21606364; shi<1> (heat sensitive) PMID:24662566
- spas (spastin): spas<5.75> PMID:15562320
- spict (spichthyin): spict<mut> (increased number) PMID:17220882
- spin (spinster): spin<EP822> (increased number) PMID:12408844; spin<Δ2b> (increased number) PMID:12408844; spin<k09905> (increased number) PMID:12408844
- stai (stathmin): stai<B200> PMID:22016536
- stj (straightjacket): stj<DD173> PMID:19820706; stj<DD174> PMID:19820706; stj<DD131> PMID:19820706; 2 more
- Synj (Synaptojanin): Synj<+tKa> (larval stage) PMID:19805187
- Syt1 (Synaptotagmin 1): Syt1<AD4> (increased number) PMID:16546084
- ttv (tout-velu): ttv<00681b> PMID:19571145
- unc-104 (uncoordinated-104): unc-104<160> PMID:17643120; unc-104<170> PMID:17643120; unc-104<116> PMID:17643120; 3 more
- Vap33 (VAMP-associated protein 33kDa): Vap33<Δ448> PMID:12160747; Vap33<Δ20> PMID:12160747
- WASp (WASp): WASp<1> PMID:14980202; WASp<1> (increased number) PMID:14980202
- wg (wingless): wg<l-12> PMID:12419243
- wrd (well-rounded): wrd<104> (larval stage) PMID:16957085
- wun (wunen): wun<k09507>

Further genes annotated to more specific terms (175):
Ace, Act57B, Adar, aft, alphaTub84B, Als2, Amph, Ank2, Aplip1, Arfip, Arl8, Arpc1, Atg1, Atg18a, Atg2, atl, Atpalpha, aux, beag, beta4GalNAcTA, Blos1, brp, Ca-alpha1D, Cbp53E, CCKLR-17D1,
CCT3, CG10984, CG17807, CG42795, CG44249, CG8004, Cip4, CkIIalpha, Cln3, Cln7, cmpy, Cmtr1, comt, cora, cpx, CrebB, Csp, ctp, cup, cv-c, DAAM, dally, DCAF12, dpr11, Dscam1,
Dsk, Dyb, Dys, Dysb, dysc, Eaat1, ecd, Efhc1.1, eIF4E1, EndoB, ewg, fid, foxo, Fsn, Gale, Galt, gig, GluRIID, HDAC6, iav, inc, Itgbn, KaiR1D, Kat60, lace,
lap, Lapsyn, Lectin-galC1, Liprin-alpha, Liprin-beta, Mad, Marf, Mctp, Megf8, Mettl3, mir-184, mir-315, mir-8, Mitofilin, mle, mnb, Mob2, Mon1, mr, mtgo, myd, nemy, Neto, Nf1, Nlg3,
Nlg4, Nmnat, nmo, nolo, Octbeta1R, Octbeta2R, p38b, par-1, Pdk1, Pdzd8, Pgk, Pldn, Prosap, Rab11, Rab3, Rae1, RagC-D, Ras85D, Rbp9, rg, rictor, RtGEF, Rtnl1, rut, RyR,
S6kII, S6KL, scat, scrib, Sdc, Sec8, sei, SERCA, sesB, shot, shv, SiaT, SkpA, slo, Smn, Snap25, snRNA:U12, snRNA:U6atac, spartin, Sps2, stau, stmA, sxc, Syn, Syngr,
Syp, Syt4, Syt7, Syx18, Syx1A, Syx4, Tak1, Tbh, TBPH, Tdc2, TER94, Timp, tkv, tnc, Top3beta, Torsin, trio, Trpml, twf, Ube3a, UGP, Usp5, Vav, Vps29, Vps35
